Organism: Drosophila melanogaster
Source: FlyEnrichr library GO Biological Process 2018
Set type: genes annotated to a Gene Ontology biological process

Genes (34):
Abi, ASPP, Atg13, Atg17, bora, Cdc42, chif, Dap160, Dsor1, fray, fry, GckIII, gnu, hep, hpo, hppy, lic, mbt, Mekk1, Mkk4, msn, Pak, Pak3, Pi3K92E, Rac1,
raptor, Rho1, rictor, Schip1, Sin1, Slik, Src64B, Stlk, Tao

Gene list: positive regulation of protein kinase activity (GO:0045860)
